Organism: Gallus gallus
Source: Gene Ontology annotations
Aspect: biological process
Evidence codes: IBA biological aspect of ancestor; IEA electronic annotation

Genes annotated directly (2):
- MYOC (myocilin): involved in, IEA
- MLLT11 (myeloid/lymphoid or mixed-lineage leukemia; translocated to, 11): involved in, IBA; IEA

GO term: positive regulation of mitochondrial depolarization
Any process that activates, maintains or increases the frequency, rate or extent of the change in the membrane potential of the mitochondria from negative to positive.
Identifier: GO:0051901
Synonyms: up regulation of mitochondrial depolarization; up-regulation of mitochondrial depolarization; upregulation of mitochondrial depolarization
Parent terms: is a regulation of mitochondrial depolarization; is a positive regulation of membrane depolarization
Regulates: positively regulates mitochondrial depolarization
